# renal connecting tubule of mature nephron

Organism: Mus musculus
Source: Alliance of Genome Resources curated wild-type expression
Aspect: anatomical structure

Genes expressed here (1):
- S100g (S100 calcium binding protein G): (TS27, RNA in situ)

Identifier: EMAPA:31517
Parent terms: part of renal connecting tubule; part of cortical renal tubule of mature nephron group
